regulation of atrial cardiac muscle cell action potential
Mus musculus, Gene Ontology annotations

Any process that modulates the frequency, rate or extent of action potential creation, propagation or termination in an atrial cardiac muscle cell contributing to the regulation of its contraction. This typically occurs via modulation of the activity or expression of voltage-gated ion channels.

Identifier: GO:0098910
Parent terms: is a regulation of cardiac muscle cell contraction; is a regulation of cardiac muscle cell action potential; is a regulation of cardiac conduction
Regulates: regulates atrial cardiac muscle cell action potential
Child terms with annotated genes: positive regulation of atrial cardiac muscle cell action potential (1)
Aspect: biological process
Evidence codes: IEA electronic annotation; IMP mutant phenotype; ISO sequence orthology

Genes annotated directly (3):
- Gja5 (gap junction protein, alpha 5): involved in, IEA; ISO
- Ank2 (ankyrin 2, brain): involved in, IMP PMID:12571597; ISO
- Ryr2 (ryanodine receptor 2, cardiac): involved in, IEA; ISO

Further genes annotated to more specific terms (1):
- Trpm4 (transient receptor potential cation channel, subfamily M, member 4)
